PMC7471622-mmc8.xlsx-Up In T2D beta-Unnamed 20
Homo sapiens, Enrichr library Rummagene signatures

Study: PMC7471622
Set type: gene sets mined from supplementary tables of open-access papers
Resource: https://rummagene.com/

Labelled up (17):
- CTSD (cathepsin D)
- DSC2 (desmocollin 2)
- EIF5A (eukaryotic translation initiation factor 5A)
- EIF5AL1 (eukaryotic translation initiation factor 5A like 1)
- GBP1 (guanylate binding protein 1)
- GBP2 (guanylate binding protein 2)
- GBP3 (guanylate binding protein 3)
- KRT19 (keratin 19)
- LAD1 (ladinin 1)
- NFIB (nuclear factor I B)
- NME7 (NME/NM23 family member 7)
- NOTCH2 (notch receptor 2)
- PRSS8 (serine protease 8)
- S100A6 (S100 calcium binding protein A6)
- SERPINA1 (serpin family A member 1)
- ST14 (ST14 transmembrane serine protease matriptase)
- TAF5 (TATA-box binding protein associated factor 5)
